microRNA set: mir-17
Organism: Mus musculus
Source: miEAA, miRBase Family precursor

microRNAs (8):
- mmu-mir-106b
- mmu-mir-20a
- mmu-mir-18a
- mmu-mir-106a
- mmu-mir-20b
- mmu-mir-18b
- mmu-mir-93
- mmu-mir-17
